exudative vitreoretinopathy
Homo sapiens, GenCC gene-disease validity submissions

Identifier: MONDO:0019516

Genes (7):
- NDP (norrin cystine knot growth factor NDP): supportive (autosomal dominant, Orphanet) PMID:20301506
- TSPAN12 (tetraspanin 12): supportive (autosomal dominant, Orphanet) PMID:20301326
- FZD4 (frizzled class receptor 4): supportive (autosomal dominant, Orphanet) PMID:20301326
- RCBTB1 (RCC1 and BTB domain containing protein 1): limited (autosomal dominant, Ambry Genetics); limited (autosomal dominant, G2P) PMID:26908610
- CTNNB1 (catenin beta 1): supportive (autosomal dominant, Orphanet) PMID:28575650; definitive (autosomal dominant, G2P) PMID:26967979 PMID:28575650
- ZNF408 (zinc finger protein 408): supportive (autosomal dominant, Orphanet) PMID:23716659
- LRP5 (LDL receptor related protein 5): supportive (autosomal dominant, Orphanet) PMID:20301326
